Organism: Macaca mulatta
Source: Gene Ontology annotations
Aspect: cellular component
Evidence codes: IEA electronic annotation

Genes annotated directly (1):
- VEGFA (vascular endothelial growth factor A): part of, IEA

GO term: VEGF-A complex
A homodimeric, extracellular protein complex containing two VEGF-A monomers. Binds to and activates a receptor tyrosine kinase.
Identifier: GO:1990150
Synonyms: vascular endothelial growth factor A complex
Parent terms: is a growth factor complex
